microRNA set: podocyte differentiation (GO:0072112)
Species: Mus musculus
Database: miEAA, GO Annotations indirect mature

microRNAs (25):
mmu-miR-467g mmu-miR-181a-5p mmu-miR-1903 mmu-miR-122-5p mmu-miR-3074-2-3p mmu-miR-124-3p mmu-miR-677-5p mmu-miR-15a-5p mmu-miR-3065-5p mmu-miR-669e-5p mmu-miR-301b-3p mmu-miR-362-5p mmu-miR-466e-3p mmu-miR-324-3p mmu-miR-1933-3p mmu-miR-706 mmu-miR-34b-5p mmu-miR-431-5p mmu-miR-466a-3p mmu-miR-7a-1-3p mmu-miR-466d-3p mmu-miR-297b-3p mmu-miR-9-5p mmu-miR-376c-3p mmu-miR-7a-2-3p
